Phenotype: Decreased level of erythritol in urine
Species: Homo sapiens
Database: Human Phenotype Ontology gene annotations
Description: A decrease in the level of erythritol in the urine.
Identifier: HP:0410055
Parent terms: is a Abnormal urine carbohydrate level

Genes with this phenotype in their diseases (1):
- RPIA (ribose 5-phosphate isomerase A): ribose-5-P isomerase deficiency (OMIM:608611)
